Organism: Schizosaccharomyces pombe
Source: Gene Ontology annotations
Aspect: cellular component
Evidence codes: IBA biological aspect of ancestor; IEA electronic annotation

Genes annotated directly (2):
- adf1 (cofilin): located in, IEA
- los1 (karyopherin exportin-T Los1): is active in, IBA

GO term: nuclear matrix
A dynamic, proteinaceous framework within the nucleus of eukaryotic cells, composed of proteins and RNA, that provides structural support for chromatin organization, gene regulation, and nuclear processes.
Identifier: GO:0016363
Synonyms: nucleoskeleton
Parent terms: is a cellular anatomical structure; part of nuclear lumen
